GO term: establishment or maintenance of apical/basal cell polarity
Species: Canis lupus familiaris
Database: Gene Ontology annotations
Description: Any cellular process that results in the specification, formation or maintenance polarization of a cell's architecture along its apical/basal axis so that the apical and basal regions of the cell have different membrane, extracellular matrix and sub-membrane cellular components.
Identifier: GO:0035088
Parent terms: is a establishment or maintenance of bipolar cell polarity
Child terms with annotated genes: establishment of apical/basal cell polarity (9); maintenance of apical/basal cell polarity (3); establishment or maintenance of epithelial cell apical/basal polarity (34)
Aspect: biological process
Evidence codes: IBA biological aspect of ancestor; IEA electronic annotation

Genes annotated directly (2):
- A0A8I3NJS9: involved in, IEA
- OOEP (oocyte expressed protein): involved in, IBA; IEA

Further genes annotated to more specific terms (35):
- LRRC1 (leucine rich repeat containing 1)
- PARD6A (par-6 family cell polarity regulator alpha)
- DLG3 (discs large MAGUK scaffold protein 3)
- ERBIN (erbb2 interacting protein)
- PARD3 (par-3 family cell polarity regulator)
- NOTCH3 (notch receptor 3)
- DNER (delta/notch like EGF repeat containing)
- WDR1 (WD repeat domain 1)
- DLK1 (delta like non-canonical Notch ligand 1)
- DLK2 (delta like non-canonical Notch ligand 2)
- RHOA (ras homolog family member A)
- DLG2 (discs large MAGUK scaffold protein 2)
- MYO9A (myosin IXA)
- OPHN1 (oligophrenin 1)
- DLL3 (delta like canonical Notch ligand 3)
- DLG1 (discs large MAGUK scaffold protein 1)
- TAX1BP3 (Tax1 binding protein 3)
- DLG4 (discs large MAGUK scaffold protein 4)
- CRB1 (crumbs cell polarity complex component 1)
- LRRC7 (leucine rich repeat containing 7)
- MTCL1 (microtubule crosslinking factor 1)
- SH3BP1 (SH3 domain binding protein 1)
- CRB2 (crumbs cell polarity complex component 2)
- CAMSAP3 (calmodulin regulated spectrin associated protein family member 3)
- PARD3B (par-3 family cell polarity regulator beta)
- MARK2 (microtubule affinity regulating kinase 2)
- PALS1 (protein associated with LIN7 1, MAGUK p55 family member)
- SYNJ2BP (synaptojanin 2 binding protein)
- LOC483087 (disks large homolog 3-like)
- SYNE4 (spectrin repeat containing nuclear envelope family member 4)
- PRKCI (protein kinase C iota)
- NHERF1 (NHERF family PDZ scaffold protein 1)
- SCRIB (scribble planar cell polarity protein)
- CDC42 (cell division cycle 42)
- PATJ (PATJ crumbs cell polarity complex component)
